GOBP_MEMBRANE_FUSION
Homo sapiens, MSigDB 2026.2.Hs, GO biological process

membrane fusion

Exact source: GO:0061025

Members (163):
ABCA3, ABHD17A, ACE2, ANKFY1, ANKRD27, ANXA1, ANXA2, ANXA2P2, ANXA7, ARL8B, ATL1, ATL2, ATL3, ATP13A2, BET1, BET1L, BNIP1, C2CD5, C9orf72, CAV2, CH25H, CHMP1A, CHMP1B, CHMP2A, CHMP2B,
CHMP3, CHMP4A, CHMP4B, CHMP4C, CHMP5, CHMP6, CHMP7, CHP1, CLN3, CLTRN, CPLANE2, CPLX1, CPLX2, CPLX3, CPLX4, CTSL, DCSTAMP, DOC2A, DOC2B, DPP4, EEA1, EPG5, FER1L5, GAS6, GCA,
GOSR1, GOSR2, HACE1, HUWE1, LRRK2, MYH10, MYH9, NAPA, NAPG, NECTIN2, NKD2, NSF, OPA1, OTOF, PIKFYVE, PIP4K2A, PIP4K2B, PLA2G5, PLEKHM1, PRRT2, RAB14, RAB20, RAB2A, RAB34, RAB39A,
RAB3A, RAB4B, RAB5A, RAB7A, RAB7B, RAB8A, RABEP1, RABIF, RIMBP2, RIMS1, RPH3A, RPH3AL, RUBCNL, RUFY1, RUFY4, SAMD9, SEC22A, SEC22B, SEPTIN8, SNAP23, SNAP25, SNAP29, SNAP47, SNCA, SOX30,
SPHK1, STX10, STX11, STX12, STX16, STX17, STX18, STX19, STX1A, STX1B, STX2, STX3, STX4, STX5, STX6, STX7, STX8, STXBP1, STXBP2, STXBP6, SYT1, SYT11, SYT13, SYT2, SYT3,
SYT4, SYT5, SYT7, SYT8, SYT9, TGFBRAP1, TLK1, TMEM175, TOM1, TSNARE1, USE1, USO1, VAMP1, VAMP2, VAMP3, VAMP4, VAMP7, VAMP8, VAPA, VCPIP1, VIPAS39, VPS11, VPS16, VPS18, VPS33A,
VPS33B, VPS39, VPS41, VPS4A, VPS8, VTI1A, VTI1B, YIPF4, YIPF5, YIPF7, YKT6, ZNRF1, ZNRF2
